concave nail
Homo sapiens, Harmonizome dataset HPO Gene-Disease Associations

The natural longitudinal (posterodistal) convex arch is not present or is inverted. (Human Phenotype Ontology, HP_0001598)

Link: http://compbio.charite.de/hpoweb/showterm?id=HP:0001598
Set type: phenotype
Association: gene-phenotype associations by mapping disease genes to disease phenotypes
Measurement: association by data aggregation

Genes (8):
EDA, HOXC13, HRAS, LMX1B, MPLKIP, MSX1, PLCD1, TRPS1
